# Hematopoietic stem cell, Undefined

Organism: Homo sapiens
Source: CellMarker 2.0
Tissue: Undefined
Condition: normal

Marker genes (38):
- CD45RA: company (PMID )
- ALDH1A1 (aldehyde dehydrogenase 1 family member A1): experiment (PMID 32483223)
- PTEN (phosphatase and tensin homolog): experiment (PMID 32483223)
- BMI1 (BMI1 proto-oncogene, polycomb ring finger): experiment (PMID 32483223)
- MYB (MYB proto-oncogene, transcription factor): experiment (PMID 32483223)
- CD38 (CD38 molecule): company (PMID ); experiment (PMID 32483223)
- HOXB4 (homeobox B4): experiment (PMID 32483223)
- CD180 (CD180 molecule): experiment (PMID 32614947)
- LMO2 (LIM domain only 2): experiment (PMID 32483223)
- CD44 (CD44 molecule (IN blood group)): experiment (PMID 32614947)
- RUNX1 (RUNX family transcription factor 1): experiment (PMID 32483223)
- PTPRC (protein tyrosine phosphatase receptor type C): reported as CD45; review (PMID 27376532)
- CD49: company (PMID )
- GFI1 (growth factor independent 1 transcriptional repressor): experiment (PMID 32483223)
- ETV6 (ETS variant transcription factor 6): experiment (PMID 32483223)
- THY1 (Thy-1 cell surface antigen): reported as CD90; company (PMID )
- CD33 (CD33 molecule): experiment (PMID 32614947)
- CXCR4 (C-X-C motif chemokine receptor 4): experiment (PMID 32483223)
- STAT5B (signal transducer and activator of transcription 5B): experiment (PMID 32483223)
- ABCG2 (ATP binding cassette subfamily G member 2 (JR blood group)): review (PMID 24386551)
- CD34 (CD34 molecule): company (PMID ); experiment (PMID 32483223, 32614947); review (PMID 24386551)
- IL3RA (interleukin 3 receptor subunit alpha): experiment (PMID 32614947)
- PROM1 (prominin 1): reported as CD133; experiment (PMID 32483223); review (PMID 24386551)
- NOTCH1 (notch receptor 1): experiment (PMID 32483223)
- IL2RG (interleukin 2 receptor subunit gamma): reported as CD132; experiment (PMID 32614947)
- STAT5A (signal transducer and activator of transcription 5A): experiment (PMID 32483223)
- KIT (KIT proto-oncogene, receptor tyrosine kinase): experiment (PMID 32483223)
- GFI1B (growth factor independent 1B transcriptional repressor): experiment (PMID 32483223)
- ITGA2B (integrin subunit alpha 2b): reported as CD41; review (PMID 27376532)
- CD52 (CD52 molecule): experiment (PMID 32614947)
- CASP3 (caspase 3): reported as SCA-1; review (PMID 24386551)
- FLT3 (fms related receptor tyrosine kinase 3): experiment (PMID 32483223)
- CD164 (CD164 molecule): experiment (PMID 32483223)
- PECAM1 (platelet and endothelial cell adhesion molecule 1): reported as CD31; review (PMID 27376532)
- JAK2 (Janus kinase 2): experiment (PMID 32483223)
- TGFB1 (transforming growth factor beta 1): experiment (PMID 32483223)
- ZBTB16 (zinc finger and BTB domain containing 16): experiment (PMID 32483223)
- ABCC1 (ATP binding cassette subfamily C member 1 (ABCC1 blood group)): experiment (PMID 32483223)

Cell Ontology: CL:0000037
Papers: Specific protein markers for stem cell cross-talk with neighboring cells in the environment. International journal of stem cells 2014 (PMID 24386551) | Single-cell RNA-seq technology lends a hand into HSC ontogeny. Science China. Life sciences 2016 (PMID 27376532) | Machine learning uncovers cell identity regulator by histone code. Nature communications 2020 (PMID 32483223) | Single-cell analyses and machine learning define hematopoietic progenitor and HSC-like cells derived from human PSCs. Blood 2020 (PMID 32614947)
